Disease: Abnormality of the mediastinum
Species: Homo sapiens
Database: DisGeNET, all sources
UMLS: C4022395
Class: Anatomical Abnormality

Score 0.1 to 0.3 (12):
NAB2 NF2 PDGFB PLG SMARCB1 STAT6 GLMN BRD4 SUFU PORCN RHBDF2 NUTM1
